HP_ABNORMAL_GASTROINTESTINAL_VASCULAR_MORPHOLOGY
Homo sapiens, MSigDB 2026.2.Hs, Human Phenotype Ontology

Abnormal gastrointestinal vascular morphology

Exact source: HP:0004296

Members (8):
- VWF (von Willebrand factor)
- CTC1 (CST telomere replication complex component 1)
- GDF2 (growth differentiation factor 2)
- LRRC8C (leucine rich repeat containing 8 VRAC subunit C)
- SMAD4 (SMAD family member 4)
- ENG (endoglin)
- GLMN (glomulin)
- ACVRL1 (activin A receptor like type 1)
